Gene list: Endocrine-cerebro-osteodysplasia syndrome ORPHA:199332
Species: Homo sapiens
Database: Enrichr library Orphanet Augmented 2021
Set type: genes associated with a disease
Resource: http://www.orphadata.org/

Genes (101):
- PUM2 (pumilio RNA binding family member 2)
- UBR5 (ubiquitin protein ligase E3 component n-recognin 5)
- PDS5A (PDS5 cohesin associated factor A)
- TMEM131 (transmembrane protein 131)
- SECISBP2L (SECIS binding protein 2 like)
- EDEM3 (ER degradation enhancing alpha-mannosidase like protein 3)
- JMY (junction mediating and regulatory protein, p53 cofactor)
- RALGAPB (Ral GTPase activating protein non-catalytic subunit beta)
- ZNF507 (zinc finger protein 507)
- FNDC3A (fibronectin type III domain containing 3A)
- CLTC (clathrin heavy chain)
- BBS10 (Bardet-Biedl syndrome 10)
- CLOCK (clock circadian regulator)
- CPNE3 (copine 3)
- IBTK (inhibitor of Bruton tyrosine kinase)
- DNAJC13 (DnaJ heat shock protein family (Hsp40) member C13)
- IFT54 (intraflagellar transport 54)
- TCAF1 (TRPM8 channel associated factor 1)
- KIF5B (kinesin family member 5B)
- ZNF436 (zinc finger protein 436)
- PANK3 (pantothenate kinase 3)
- SUCO (SUN domain containing ossification factor)
- FRS2 (fibroblast growth factor receptor substrate 2)
- COG6 (component of oligomeric golgi complex 6)
- MIA3 (MIA SH3 domain ER export factor 3)
- RBAK (RB associated KRAB zinc finger)
- CILK1 (ciliogenesis associated kinase 1)
- LMBRD2 (LMBR1 domain containing 2)
- ARHGEF12 (Rho guanine nucleotide exchange factor 12)
- TNKS (tankyrase)
- ATRN (attractin)
- KMT5B (lysine methyltransferase 5B)
- ZMYND11 (zinc finger MYND-type containing 11)
- RC3H2 (ring finger and CCCH-type domains 2)
- CASK (calcium/calmodulin dependent serine protein kinase)
- ARHGAP12 (Rho GTPase activating protein 12)
- ZNF252P (zinc finger protein 252, pseudogene)
- ZNF664 (zinc finger protein 664)
- ARFGEF1 (ARF guanine nucleotide exchange factor 1)
- ANKIB1 (ankyrin repeat and IBR domain containing 1)
- PALS1 (protein associated with LIN7 1, MAGUK p55 family member)
- DOP1A (DOP1 leucine zipper like protein A)
- MAP4K3 (mitogen-activated protein kinase kinase kinase kinase 3)
- TTC3 (tetratricopeptide repeat domain 3)
- DPY19L4 (dpy-19 like 4)
- TRIP12 (thyroid hormone receptor interactor 12)
- QSER1 (glutamine and serine rich 1)
- GTF2I (general transcription factor IIi)
- TAOK1 (TAO kinase 1)
- PUM1 (pumilio RNA binding family member 1)
- ANKRD17 (ankyrin repeat domain 17)
- ARHGAP35 (Rho GTPase activating protein 35)
- SENP6 (SUMO specific peptidase 6)
- UBR3 (ubiquitin protein ligase E3 component n-recognin 3)
- UTP14C (UTP14C small subunit processome component)
- IPO8 (importin 8)
- BLTP1 (bridge-like lipid transfer protein family member 1)
- BMPR2 (bone morphogenetic protein receptor type 2)
- CLCN3 (Cl-/H+ antiporter 3)
- DYNC1LI2 (dynein cytoplasmic 1 light intermediate chain 2)
- ZMYM4 (zinc finger MYM-type containing 4)
- ARFGEF2 (ARF guanine nucleotide exchange factor 2)
- RALGAPA1 (Ral GTPase activating protein catalytic subunit alpha 1)
- CAPRIN1 (cell cycle associated protein 1)
- KIDINS220 (kinase D interacting substrate 220)
- CRYBG3 (crystallin beta-gamma domain containing 3)
- SMARCAD1 (SNF2 related chromatin remodeling ATPase with DExD box 1)
- AKAP11 (A-kinase anchoring protein 11)
- MON2 (MON2 regulator of endosome-to-Golgi trafficking)
- MED13 (mediator complex subunit 13)
- MAGI3 (membrane associated guanylate kinase, WW and PDZ domain containing 3)
- PIK3C2A (phosphatidylinositol-4-phosphate 3-kinase catalytic subunit type 2 alpha)
- TM9SF3 (transmembrane 9 superfamily member 3)
- UBE4A (ubiquitination factor E4A)
- DDX6 (DEAD-box helicase 6)
- ARHGAP5 (Rho GTPase activating protein 5)
- PHF3 (PHD finger protein 3)
- USP34 (ubiquitin specific peptidase 34)
- GOLM2 (golgi membrane protein 2)
- ATMIN (ATM interactor)
- RANBP2 (RAN binding protein 2)
- SCAF8 (SR-related CTD associated factor 8)
- ATG2B (autophagy related 2B)
- MIER3 (MIER family member 3)
- GOLGB1 (golgin B1)
- MIB1 (MIB E3 ubiquitin protein ligase 1)
- EEA1 (early endosome antigen 1)
- VPS54 (VPS54 subunit of GARP complex)
- AFF4 (ALF transcription elongation factor 4)
- ALMS1 (ALMS1 centrosome and basal body associated protein)
- SEC24B (SEC24 homolog B, COPII component)
- HECTD1 (HECT domain E3 ubiquitin protein ligase 1)
- CHD6 (chromodomain helicase DNA binding protein 6)
- ZKSCAN1 (zinc finger with KRAB and SCAN domains 1)
- DLG1 (discs large MAGUK scaffold protein 1)
- ZNF510 (zinc finger protein 510)
- CFAP97 (cilia and flagella associated protein 97)
- FKTN (fukutin)
- CCDC6 (coiled-coil domain containing 6)
- ZBTB41 (zinc finger and BTB domain containing 41)
- MRTFB (myocardin related transcription factor B)
